Therapeutic Target Database, successful target

Drugs by highest clinical status
Approved: Metolazone (blocker); Polythiazide (blocker); Bendroflumethiazide (blocker)

Function: Key mediator of sodium and chloride reabsorption in this nephron segment, accounting for a significant fraction of renal sodium reabsorption.
Class: Cation-chloride cotransporter
Synonyms: Thiazide-sensitive sodium-chloride cotransporter; Thiazide-sensitive Na-Cl cotransporter; SLC12A3; Na-Cl symporter
Gene: SLC12A3
Target: Solute carrier family 12 member 3 (SLC12A3)
